Organism: Homo sapiens
Source: Harmonizome dataset GeneRIF Biological Term Annotations
Set type: biological term
Association: gene-biological term associations from literature-supported statements describing functions of genes
Measurement: association by literature curation

Genes (22):
- BSG (basigin (Ok blood group))
- CD247 (CD247 molecule)
- CD34 (CD34 molecule)
- CD44 (CD44 molecule (IN blood group))
- CD93 (CD93 molecule)
- CDKN2A (cyclin dependent kinase inhibitor 2A)
- CTNNB1 (catenin beta 1)
- CTSG (cathepsin G)
- CX3CL1 (C-X3-C motif chemokine ligand 1)
- HNRNPK (heterogeneous nuclear ribonucleoprotein K)
- ITGAM (integrin subunit alpha M)
- ITGB2 (integrin subunit beta 2)
- LGALS1 (galectin 1)
- NF2 (NF2, moesin-ezrin-radixin like (MERLIN) tumor suppressor)
- PRKCQ (protein kinase C theta)
- PTPRC (protein tyrosine phosphatase receptor type C)
- PURA (purine rich element binding protein A)
- SELE (selectin E)
- SELPLG (selectin P ligand)
- SPN (sialophorin)
- TP53 (tumor protein p53)
- ZAP70 (zeta chain of T cell receptor associated protein kinase 70)

Gene set: cd43
